heterodimerization
Homo sapiens, Harmonizome dataset GeneRIF Biological Term Annotations

Set type: biological term
Association: gene-biological term associations from literature-supported statements describing functions of genes
Measurement: association by literature curation

Genes (105):
- TRPS1 (transcriptional repressor GATA binding 1)
- SDC1 (syndecan 1)
- ADRA1D (adrenoceptor alpha 1D)
- PRKACA (protein kinase cAMP-activated catalytic subunit alpha)
- CREB1 (cAMP responsive element binding protein 1)
- MYC (MYC proto-oncogene, bHLH transcription factor)
- SDC2 (syndecan 2)
- BAK1 (BCL2 antagonist/killer 1)
- FEZ2 (fasciculation and elongation protein zeta 2)
- SDC4 (syndecan 4)
- NOTCH1 (notch receptor 1)
- EDNRA (endothelin receptor type A)
- SH2B1 (SH2B adaptor protein 1)
- DR1 (down-regulator of transcription 1)
- NECTIN1 (nectin cell adhesion molecule 1)
- HRAS (HRas proto-oncogene, GTPase)
- MC4R (melanocortin 4 receptor)
- CBFB (core-binding factor subunit beta)
- FGFR3 (fibroblast growth factor receptor 3)
- ERBB3 (erb-b2 receptor tyrosine kinase 3)
- HAX1 (HCLS1 associated protein X-1)
- DIRAS3 (DIRAS family GTPase 3)
- ADRB1 (adrenoceptor beta 1)
- CALR (calreticulin)
- NR3C1 (nuclear receptor subfamily 3 group C member 1)
- HTR1A (5-hydroxytryptamine receptor 1A)
- CUL7 (cullin 7)
- IGFBP5 (insulin like growth factor binding protein 5)
- CCKBR (cholecystokinin B receptor)
- EGFR (epidermal growth factor receptor)
- CHRM1 (cholinergic receptor muscarinic 1)
- ADRA1B (adrenoceptor alpha 1B)
- FOXP2 (forkhead box P2)
- EZR (ezrin)
- TLR6 (toll like receptor 6)
- RAF1 (Raf-1 proto-oncogene, serine/threonine kinase)
- CUL1 (cullin 1)
- HMG20A (high mobility group 20A)
- RUNX2 (RUNX family transcription factor 2)
- XRCC5 (X-ray repair cross complementing 5)
- MNT (MAX network transcriptional repressor)
- CHRM2 (cholinergic receptor muscarinic 2)
- C5AR1 (complement C5a receptor 1)
- MXD1 (MAX dimerization protein 1)
- ABCG5 (ATP binding cassette subfamily G member 5)
- CASP4 (caspase 4)
- DRD3 (dopamine receptor D3)
- AVPR2 (arginine vasopressin receptor 2)
- PER2 (period circadian regulator 2)
- CASP8 (caspase 8)
- PEG3 (paternally expressed 3)
- LMNA (lamin A/C)
- VDR (vitamin D receptor)
- DRAP1 (DR1 associated protein 1)
- JUN (Jun proto-oncogene, AP-1 transcription factor subunit)
- STAT1 (signal transducer and activator of transcription 1)
- FOXP1 (forkhead box P1)
- NECTIN4 (nectin cell adhesion molecule 4)
- GHSR (growth hormone secretagogue receptor)
- HNF4G (hepatocyte nuclear factor 4 gamma)
- BDKRB2 (bradykinin receptor B2)
- DUOX1 (dual oxidase 1)
- XRCC3 (X-ray repair cross complementing 3)
- MID2 (midline 2)
- MCL1 (MCL1 apoptosis regulator, BCL2 family member)
- HMG20B (high mobility group 20B)
- DUOX2 (dual oxidase 2)
- CCKAR (cholecystokinin A receptor)
- FEZ1 (fasciculation and elongation protein zeta 1)
- HTR4 (5-hydroxytryptamine receptor 4)
- ERBB4 (erb-b2 receptor tyrosine kinase 4)
- TASP1 (taspase 1)
- AVPR1A (arginine vasopressin receptor 1A)
- INHBC (inhibin subunit beta C)
- DRD2 (dopamine receptor D2)
- NF2 (NF2, moesin-ezrin-radixin like (MERLIN) tumor suppressor)
- AGTR1 (angiotensin II receptor type 1)
- DUOXA2 (dual oxidase maturation factor 2)
- FOS (Fos proto-oncogene, AP-1 transcription factor subunit)
- SOD1 (superoxide dismutase 1)
- CXCR4 (C-X-C motif chemokine receptor 4)
- CFTR (CF transmembrane conductance regulator)
- AOC3 (amine oxidase copper containing 3)
- BRAF (B-Raf proto-oncogene, serine/threonine kinase)
- OPRM1 (opioid receptor mu 1)
- EDNRB (endothelin receptor type B)
- MAX (MYC associated transcriptional regulator X)
- SDC3 (syndecan 3)
- TLR1 (toll like receptor 1)
- TRIM16 (tripartite motif containing 16)
- SLC10A1 (solute carrier family 10 member 1)
- DUOXA1 (dual oxidase maturation factor 1)
- TAP2 (transporter 2, ATP binding cassette subfamily B member)
- ERBB2 (erb-b2 receptor tyrosine kinase 2)
- PLCB3 (phospholipase C beta 3)
- MID1 (midline 1)
- DRD1 (dopamine receptor D1)
- LEMD3 (LEM domain containing 3)
- SSTR5 (somatostatin receptor 5)
- CCR5 (C-C motif chemokine receptor 5)
- CHRM3 (cholinergic receptor muscarinic 3)
- MLH1 (mutL homolog 1)
- SSTR4 (somatostatin receptor 4)
- TAP1 (transporter 1, ATP binding cassette subfamily B member)
- ADRB2 (adrenoceptor beta 2)
